Transcription factor: CXXC4 (CXXC finger protein 4)
Species: Homo sapiens
Database: ChEA3 tissue library, fibroblast
Content: genes co-expressed with the factor in samples of this tissue

Co-expressed genes (300):
REPS2, POU3F3, HOXC12, ZIC5, LDLRAD4, STUM, TSPAN7, GSG1L, ZFHX3, PDZRN4, MMP13, BMP8B, MAFA, HS3ST4, TEX101, BARX1, EGR3, GUCY1A1, SP8, C2, SKOR2, NKD2, KIAA1217, TGFB3, RASD1,
COL10A1, C11orf96, OR2I1, TNFSF11, AC144838.2, AC096553.5, PKNOX2, IGLV1-62, RP11-51L5.4, RP11-629O1.3, UBD, CASKP1, NTNG2, ACNATP, RP11-744J10.2, RNF144A, RP4-666O22.3, SIGLEC20P, AC006499.5, RPS27AP14, RP11-154D9.1, VN1R38P, AC006445.1, IL10RA, RPL7P40,
XIRP1, RP5-928E24.4, RP11-407P15.2, BOD1P2, TRBV6-9, HSPA7, TAS2R38, FZD10, OR5M10, NOVA2, LL22NC03-30E12.13, FMO1, ONECUT2, KLF15, DLX5, ENPP7P9, RP11-215H18.5, PRM2, EMCN, DISP2, GAN, IRF8, CRB1, PPP1R9A, KDM6B,
IGKV1D-42, GAD2, RP11-432M8.7, NR4A3, UBE2QL1, IGHVII-46-1, RP11-638L3.4, UCN3, AL031601.5, RPS14P7, PTPRE, AICDA, SPON1, OR5BE1P, PER1, OR7E148P, STAR, DTX1, SALL4P5, RP11-329N22.2, AC092638.2, RP11-350E12.5, RBBP8P1, DLG2, CTD-2062F14.2,
OLFML2B, PLXDC1, IFNL3P1, KRTAP4-16, RP11-505O17.1, FOXI2, AFF2, ADAMTS18, AC010184.1, PLCL1, ERLIN2, NOD2, TDO2, XXBAC-BPG181B23.6, CH17-224D4.2, GDF7, FAM110D, RIPPLY3, ZNF688, NOVA1, OR10U1P, FGD5, SLAMF8, EGLN3, FOSB,
ATP8A2, STARP1, GRIA4, TBR1, JUN, AC245015.1, IRF4, RP1-296G17.3, RP11-769N21.2, LCN1P1, CHST15, CCDC170, GHRHR, PI15, AKAP13, COL6A5, ASGR1, SKIDA1, SLITRK2, HCK, PLXDC2, JAKMIP2, GUCY1B1, ADPRHL1, KLRK1,
IGHV1-12, MIR9-1HG, DEFA9P, LMOD2, MMP7, FOXB1, TNN, LL22NC03-22A12.12, PSD4, ADRB1, PAX6, DOK2, ANKRD34A, RP11-294C11.8, SPRR2E, ANO5, AC004019.10, NRXN2, LST1, KB-1980E6.2, OR8B5P, RND1, ATP2B2, LSAMP, CDR1,
ABCD2, MSX1, RUNX2, GBP5, CD74, PPIAL4G, TSPAN32, TSPAN11, HNF1B, OR4H6P, LHX8, ARK2C, ZNF285, LCP2, SHISA9, GSC, PTGDR, RORA, ENPP7P13, NDRG2, DNAJB5P1, PNRC1, VWA5B2, RP11-777B9.5, ICOS,
IGKV1-13, HSPA6, PAK5, SACK1H, ADCYAP1R1, FOXB2, ETV3, PCDH19, MTCYBP11, SNRPCP18, TTLL5, RP1-85D24.2, CICP27, OR6T1, ATF3, AC233755.1, SLC22A6, IGHV4-34, IGKV1D-16, AC008686.1, AFMID, ENPEP, RPS6P21, HLA-V, LEF1,
TPPP2, CH17-224D4.1, ADAMTS4, SPARCL1, PROCA1, AC002429.5, CXCL13, ERBB4, KDM3B, C1QC, ASPN, FCGR3B, FMOD, DUSP8P1, MEP1AP4, GPR143YP, GPT, CST8, RP11-578F21.4, MMP11, NFATC2, MOBP, IGLV3-25, TCEANC, AC115115.4,
PGLYRP2, DMRTB1, LMX1A, RP5-964H19.2, SFTPC, CSRNP1, HDC, CCR1, GS1-69O6.1, SMIM23, RP11-69H7.2, OR4K5, AKR1C8, SLC29A4P1, RP11-558F24.2, IGKV2D-29, DUTP4, CENPUP2, GOLGA2P6, CBX1P5, IGKV3OR22-2, AC110754.3, RP11-51E20.1, LGI1, IRGC,
IGHV5-51, RPL6P21, LMO3, SLC12A5, SERPING1, PRR9, PAX2, EPO, ABC7-42418200C9.1, BOD1L2, RPL23AP22, AF165138.7, KLF8P1, ZNF705D, RTEL1P1, GGT5, KYNUP3, AC004386.4, SLC25A5P9, RP11-109E12.4, CD300E, ABHD17AP6, UNC5C, GOLM1, AC140725.8
